Organism: Homo sapiens
Source: ChEA3 tissue library, urinary
Content: genes co-expressed with the factor in samples of this tissue

Co-expressed genes (300):
FOXP2, DMD, RYR2, RP11-415I12.2, PDLIM3, EPHA3, POPDC1, SYNPO2, ADGRD1, AKAP6, RUNX1T1, SOX5, ARHGAP20, SORBS1, GLP2R, ST6GALNAC5, BRD7P4, PPP1R12B, TRPC3, PPFIA2, TMOD2, EPHA6, EDRF1, AC013461.1, MYOCD,
TTN, IGSF10, HAND2, DGKE, CLASP2, FHL1, FAXC, LONRF2, ARHGEF26, TTLL7, CDR1, MYOM1, GREM2, GATA4, PI16, PODN, CHRDL2, RBBP8P1, GASK1A, TRIM9, TBX20, LSM1P1, PTCH1, CADPS, RBM26,
CCDC141, REV3L, MED12L, ACTG2, RAPGEF6, SGCD, ZFHX4, SLC30A10, ZNF678, APC, TUBAP4, RP11-430H12.2, ACTA2, CHRM2, NIP7P3, FOXF1, ZFX, PCDH7, ABCA8, ZEB1, MUSK, SLIT2, MYCBP2, CACNB4, CEP85L,
WDR7, LATS1, ERCC6L2, MCM9, FKBP1AP2, SLC35F1, CASQ2, FANCM, ZNF536, CDON, RANBP17, ZNF782, SETD7, FILIP1, GATA6, CDC42BPA, YTHDC2, USP37, SIMC1, MUC5B, TIAM2, ABI3BP, PDE3B, ZDBF2, RBM15,
RALGAPA1P1, PHF3, ABCA10, ALMS1, PAX3, GARNL3, IRS4, RP11-358D17.1, SLMAP, NCR3LG1, RP11-467I20.4, DHX57, NFIA, GPR63, ST8SIA3, LRCH2, PLN, EBF3, FAM184A, AKT3, SYCP2L, MYH11, DNM1P51, TBX18, STXBP4,
PLEKHM3, KMT2A, ONECUT1, POLA1, NBEA, NVL, SCAND3P1, NOL4, GLT8D2, UBE3D, CEP128, LSM11, SPARCL1, HACE1, TASOR2, RGPD8, TUBE1, CCSAP, MAS1L, SCARA5, SHPRH, ANAPC1, BRCC3P1, SASS6, SATB2,
GIMD1, CTAGE3P, ANXA13, ASXL3, TLK2, SPEN, RALGAPA1, NPTX1, CEP295, TRDMT1, GREB1L, SYDE2, AFG2A, TRAJ30, SH3D19, FAT3, DENND6A, ADGRB3, LINC02693, RFX6, MTARC1, CAB39P1, RP11-795J1.2, CELF2, GRK3,
RP6-24A23.6, ST7L, ZNF280C, NUP155, RP11-712B9.6, KCNMB1, EXO1, NSD1, RP11-456J20.2, SPECC1L, RP11-526K21.2, CCP110, ZMYM4, TM4SF4, CCDC28A-AS1, USP45, IRAG1, B3GALT2, SCN7A, POPDC2, DISC1, FANCD2, MMS22L, PCSK6, GNAL,
CEP83, CDK12, SFMBT2, BCOR, PAXIP1, ZNF529, RP11-464I4.1, TTF2, RP11-1277A3.2, CASP8AP2, R3HDM2P1, IGSF9B, NHLRC2, ZFAND4, NANOGP5, EIF4G3, RLIM, HELZ, MPHOSPH9, MDN1, BLM, CLCC1, MGA, MFAP5, SCAF8,
POU4F1, RIF1, SLC18A2, RAD51B, ZNF407, DOP1A, GNAZ, TEX15, NAA25, ZFPM2, RPL23AP22, ZNF236, RP11-400G3.3, RAB9B, CCDC18, RP11-52B19.1, PAPOLB, MTR, NPAT, CYP2C19, SPRTN, ZGRF1, CHRFAM7A, EHBP1, BRIP1,
PTCD2, DPYSL5, ZYG11A, ZC3H12B, ZSCAN12, CCDC3, TTBK2, TICRR, CPLANE1, RNGTT, DICER1, ANO5, BAG2, CACNA1C, FOXD3, ZNF81, APOD, SP9, EGFEM1P, NAF1, RP11-405P11.1, RP11-647P12.2, HNRNPU, COLEC12, CCKAR,
CTA-298G8.2, DIS3L, CCNT1, TTC23, CDC27, EML1, PCDH9, FANCB, POLQ, GAPVD1, MPI, HNRNPA1P76, KCTD9P1, RP11-379I19.2, RPL24P8, HEATR1, PIBF1, INTS7, DIAPH2, TXNP5, EYA4, TCP11L1, RRP8, CCDC138, HOXA13

Transcription factor: PRDM6 (PR/SET domain 6)
